# L-alanine:glyoxylate transaminase activity

Organism: Mus musculus
Source: Gene Ontology annotations
Aspect: molecular function
Evidence codes: IBA biological aspect of ancestor; IEA electronic annotation; IMP mutant phenotype; ISO sequence orthology; ISS sequence or structural similarity

Catalysis of the reaction: L-alanine + glyoxylate = pyruvate + glycine.

Genes annotated directly (3):
- Agxt (alanine-glyoxylate aminotransferase): enables, IMP PMID:17110443; IEA; ISS; IBA; 1 more
- Agxt2 (alanine-glyoxylate aminotransferase 2): enables, IEA; ISS; IBA; ISO
- Mgat4a (mannoside acetylglucosaminyltransferase 4, isoenzyme A): enables, ISS

Identifier: GO:0008453
Synonyms: alanine-glyoxylate aminotransferase activity; alanine-glyoxylate transaminase activity
Parent terms: is a L-alanine:oxo-acid transaminase activity
